# Legionnaires' disease

Organism: Homo sapiens
Source: Alliance of Genome Resources disease annotations
Evidence codes: IAGP association of genotype and phenotype; IEP expression pattern

A legionellosis that is characterized by severe form of infection producing pneumonia. Symptoms include fever, chills, and cough.

Associated genes (3):
- TLR5 (toll like receptor 5): implicated, IAGP PMID:14623910; IAGP
- ADA (adenosine deaminase): marker, IEP PMID:9255891
- MBL2 (mannose binding lectin 2): marker, IEP PMID:19073229

Identifier: DOID:10457
Synonyms: infection by Legionella pneumophilia; legionella; legionella pneumonia; Legionella pneumophila Infection; Legionella pneumophila Infections; legionnaire's disease
Parent terms: is a legionellosis; is a bacterial pneumonia
